Organism: Homo sapiens
Source: GenCC gene-disease validity submissions

Genes (1):
- EXOC3L2 (exocyst complex component 3 like 2): strong (autosomal recessive, PanelApp Australia) PMID:27894351 PMID:28749478

Disease: brain malformation renal syndrome
Identifier: MONDO:0975799
